GO term: phosphomevalonate kinase activity
Species: Gallus gallus
Database: Gene Ontology annotations
Description: Catalysis of the reaction: (R)-5-phosphomevalonate + ATP = (R)-5-diphosphomevalonate + ADP + H+.
Identifier: GO:0004631
Parent terms: is a kinase activity; is a phosphotransferase activity, phosphate group as acceptor
Aspect: molecular function
Evidence codes: IBA biological aspect of ancestor; IEA electronic annotation

Genes annotated directly (1):
- PMVK (phosphomevalonate kinase): enables, IEA; IBA
